Streptococcus mutans UA159: curated Gene Ontology annotations
Source: UniProt-GOA
Evidence codes: EXP inferred from experiment; IDA direct assay; IEP expression pattern; IMP mutant phenotype; IPI physical interaction; ISA sequence alignment; ISS sequence or structural similarity

cell surface (cellular component, GO:0009986)
- ftf (Levansucrase): located in, ISS
- eno (Enolase): located in, EXP PMID:15501816

cytoplasm (cellular component, GO:0005737)
- era (GTPase Era): located in, IDA PMID:7790064
- eno: located in, EXP PMID:15501816; located in, IDA PMID:17964283

extracellular region (cellular component, GO:0005576)
- eno: located in, EXP PMID:15501816; located in, IDA PMID:17964283

peptidoglycan-based cell wall (cellular component, GO:0009274)
- eno: located in, IDA PMID:17964283

plasma membrane (cellular component, GO:0005886)
- oppF (Oligopeptide transport ATP-binding protein OppF): located in, ISS
- era: located in, IDA PMID:7790064
- scrA (PTS system sucrose-specific EIIBCA component): located in, EXP PMID:2536656

protein-DNA complex (cellular component, GO:0032993)
- ciaR (Response regulator CiaR): part of, IPI with RefSeq:NC_004350.2 PMID:20639331; part of, IMP PMID:20639331
- covR (Transcriptional regulatory protein WalR): part of, IPI with RefSeq:NC_004350.2 PMID:17616585; part of, IPI with RefSeq:NC_007432.1 PMID:19170889; part of, IMP PMID:19170889

'de novo' L-methionine biosynthetic process (biological process, GO:0071266)
- metE (5-methyltetrahydropteroyltriglutamate--homocysteine methyltransferase): involved in, IDA PMID:21840320

amino sugar metabolic process (biological process, GO:0006040)
- nagB (Glucosamine-6-phosphate deaminase): involved in, IDA PMID:22438919

carbohydrate metabolic process (biological process, GO:0005975)
- lacG (6-phospho-beta-galactosidase): involved in, IMP PMID:20190045

galactose metabolic process (biological process, GO:0006012)
- galK (Galactokinase): involved in, IMP PMID:15466549

negative regulation of DNA-templated transcription (biological process, GO:0045892)
- clpE (UVR domain-containing protein): involved in, IMP PMID:12399506
- ctsR (Transcriptional regulator CtsR): involved in, IMP PMID:12399506
- comE (Response regulator of the competence regulon, ComE response regulator of sakacin A production): involved in, IMP PMID:17526837
- clpP (ATP-dependent Clp protease proteolytic subunit): involved in, IMP PMID:12399506
- covR: involved in, IEP PMID:17616585; involved in, EXP PMID:17616585; involved in, EXP PMID:19170889

oligosaccharide biosynthetic process (biological process, GO:0009312)
- malQ (4-alpha-glucanotransferase): involved in, IDA PMID:23930155

polysaccharide biosynthetic process (biological process, GO:0000271)
- rmlB (dTDP-glucose 4,6-dehydratase): involved in, ISS

propionate catabolic process (biological process, GO:0019543)
- acn (Aconitate hydratase A): involved in, ISS

single-species biofilm formation on inanimate substrate (biological process, GO:0044011)
- gbpB (Peptidase C51 domain-containing protein): involved in, IMP PMID:21078847

single-species submerged biofilm formation (biological process, GO:0090609)
- comD (Sensor histidine kinase NatK-like C-terminal domain-containing protein): involved in, IMP PMID:12450853
- SMU_286 (ABC transporter, ATP-binding protein ComA): involved in, IMP PMID:12450853
- SMU_287 (ComB, accessory factor for ComA): involved in, IMP PMID:12450853

tricarboxylic acid cycle (biological process, GO:0006099)
- acn: involved in, ISS

(S)-2-(5-amino-1-(5-phospho-D-ribosyl)imidazole-4-carboxamido) succinate lyase (fumarate-forming) activity (molecular function, GO:0070626)
- purB (Adenylosuccinate lyase): enables, ISS

2-methylisocitrate dehydratase activity (molecular function, GO:0047456)
- acn: enables, ISS

4 iron, 4 sulfur cluster binding (molecular function, GO:0051539)
- acn: enables, ISS

5-methyltetrahydropteroyltriglutamate-homocysteine S-methyltransferase activity (molecular function, GO:0003871)
- metE: enables, IDA PMID:21840320

DNA-binding transcription repressor activity (molecular function, GO:0001217)
- ciaR: enables, IPI with RefSeq:NC_004350.2 PMID:20639331; enables, IMP PMID:20639331
- covR: enables, IPI with RefSeq:NC_004350.2 PMID:17616585; enables, IPI with RefSeq:NC_007432.1 PMID:19170889; enables, IMP PMID:19170889

GDP binding (molecular function, GO:0019003)
- era: enables, IDA PMID:7790064

GTP binding (molecular function, GO:0005525)
- era: enables, IDA PMID:7790064

GTPase activity (molecular function, GO:0003924)
- era: enables, IDA PMID:7790064

GTPase regulator activity (molecular function, GO:0030695)
- ylxM (UPF0122 protein SMU_1061): enables, IMP PMID:24659773

L-asparagine:oxo-acid transaminase activity (molecular function, GO:0047297)
- aspB (Asparagine--oxo-acid transaminase): enables, IDA PMID:22569339

N6-(1,2-dicarboxyethyl)AMP AMP-lyase (fumarate-forming) activity (molecular function, GO:0004018)
- purB: enables, ISS

aconitate hydratase activity (molecular function, GO:0003994)
- acn: enables, ISS

dTDP-glucose 4,6-dehydratase activity (molecular function, GO:0008460)
- rmlB: enables, ISS

glucose-1-phosphate thymidylyltransferase activity (molecular function, GO:0008879)
- rmlA (Glucose-1-phosphate thymidylyltransferase): enables, ISS

glyceraldehyde-3-phosphate dehydrogenase (NADP+) (phosphorylating) activity (molecular function, GO:0047100)
- gapN (NADP-dependent glyceraldehyde-3-phosphate dehydrogenase): enables, IDA PMID:24032678

guanine phosphoribosyltransferase activity (molecular function, GO:0052657)
- hpt (Hypoxanthine-guanine phosphoribosyltransferase): enables, ISS

hypoxanthine phosphoribosyltransferase activity (molecular function, GO:0004422)
- hpt: enables, ISS

isocitrate dehydrogenase (NADP+) activity (molecular function, GO:0004450)
- icd (Isocitrate dehydrogenase [NADP]): enables, ISS

mRNA 3'-UTR binding (molecular function, GO:0003730)
- acn: enables, ISS

mRNA binding (molecular function, GO:0003729)
- acn: enables, ISS

phosphoenolpyruvate-protein phosphotransferase activity (molecular function, GO:0008965)
- ptsI (Phosphoenolpyruvate-protein phosphotransferase): enables, ISS

phosphopyruvate hydratase activity (molecular function, GO:0004634)
- eno: enables, IDA PMID:17964283

protein binding (molecular function, GO:0005515)
- SMU_172 (SpoVT-AbrB domain-containing protein): enables, IPI with UniProtKB:Q8DW95 PMID:21183668
- SMU_173 (PpGpp-regulated growth inhibitor): enables, IPI with UniProtKB:Q8DW96 PMID:21183668

protein-N(PI)-phosphohistidine-sucrose phosphotransferase system transporter activity (molecular function, GO:0022878)
- scrA: enables, EXP PMID:2536656; enables, EXP PMID:468378

sucrose phosphorylase activity (molecular function, GO:0009018)
- gtfA (Sucrose phosphorylase): enables, IDA PMID:2971020

superoxide dismutase activity (molecular function, GO:0004784)
- sodA (Superoxide dismutase [Mn/Fe]): enables, ISS

tagatose-6-phosphate kinase activity (molecular function, GO:0009024)
- lacC (Tagatose-6-phosphate kinase): enables, ISA PMID:1400164

transcription cis-regulatory region binding (molecular function, GO:0000976)
- ciaR: enables, IPI with RefSeq:NC_004350.2 PMID:20639331; enables, IMP PMID:20639331
- covR: enables, IPI with RefSeq:NC_004350.2 PMID:17616585; enables, IPI with RefSeq:NC_007432.1 PMID:19170889; enables, IMP PMID:19170889

zinc ion binding (molecular function, GO:0008270)
- metE: enables, IDA PMID:21840320

zymogen binding (molecular function, GO:0035375)
- eno: enables, IPI with UniProtKB:P00747 PMID:17964283
